Organism: Saccharomyces cerevisiae S288C
Source: Gene Ontology annotations
Aspect: biological process
Evidence codes: IDA direct assay

Genes annotated directly (1):
- CDC28 (cyclin-dependent serine/threonine-protein kinase CDC28): involved in, IDA PMID:10074450

Further genes annotated to more specific terms (89):
MAD1, SGS1, KEL1, RAD53, BUD14, BIR1, MMS4, CDC34, FAR11, RIF1, RIE1, ULP2, IPL1, MEC3, HOG1, BUB2, HSL1, KIN4, NET1, RAD6, BUD2, OPY2, IBD2, DPB11, BUB1,
DOT1, DDC1, FAR1, CTF19, SPC72, HRT1, AMN1, CDC20, MUS81, ALK2, SPC105, ELG1, DSF2, SLD2, MCK1, CEP3, KAR9, SWE1, CDC55, SLD3, RAD24, DMA2, DSL1, BMH1, LTE1,
BRE1, KCC4, CHL1, MAD2, MRC1, GLC7, GAC1, PDS1, DBF4, CTF3, DNA2, RTS1, CDC53, EXO1, TPD3, GRR1, ARP1, BFA1, DIA2, TEM1, ALK1, GIN4, POL2, BIM1, MRE11,
DMA1, CHK1, YPI1, MPS1, MAD3, CDC7, BUB3, KEL2, ESC2, RAD9, SKP1, CHL4, BEM2, SGO1

GO term: negative regulation of mitotic cell cycle
Any process that stops, prevents or reduces the rate or extent of progression through the mitotic cell cycle.
Identifier: GO:0045930
Synonyms: down regulation of progression through mitotic cell cycle; down-regulation of progression through mitotic cell cycle; downregulation of progression through mitotic cell cycle; negative regulation of mitotic cell cycle progression; negative regulation of progression through mitotic cell cycle
Parent terms: is a regulation of mitotic cell cycle; is a negative regulation of cell cycle
Regulates: negatively regulates mitotic cell cycle
Child terms with annotated genes: mitotic cell cycle G1 arrest in response to pheromone (3); mitotic cell cycle checkpoint signaling (77); negative regulation of mitotic nuclear division (22); negative regulation of mitotic cell cycle phase transition (67); negative regulation of mitotic cell cycle DNA replication (1)
